Lin28a (lin-28 homolog A) (part 1 of 2)
Mus musculus, TFLink, small- and large-scale evidence

Targets (4467):
1110004F10Rik, 1700020L13Rik, 1810024B03Rik, 2210418O10Rik, 2310022A10Rik, 2410002F23Rik, 2700049A03Rik, 3110001I22Rik, 4930447C04Rik, 4930503L19Rik, 4930544D05Rik, 4931422A03Rik, 4933406P04Rik, 4933424G06Rik, 4933427D06Rik, 4933430I17Rik, 6430550D23Rik, 9430015G10Rik, 9530068E07Rik, A430033K04Rik, A530084C06Rik, A730061H03Rik, A730071L15Rik, A930004D18Rik, AA474408,
Aaas, Aacs, Aamdc, Aamp, Aanat, Aar2, Aars1, Aars2, Aarsd1, Aasdh, Aatf, Abca17, Abca3, Abcb10, Abcb4, Abcb6, Abcc5, Abce1, Abcf1, Abcf3, Abcg2, Abhd10, Abhd13, Abhd16a, Abhd4,
Abhd5, Abhd6, Abhd8, Abi1, Abi2, Abr, Abracl, Abraxas1, Acaa1a, Acaa2, Acad11, Acad12, Acad9, Acadl, Acadm, Acads, Acadsb, Acadvl, Acap3, Acbd3, Acbd4, Acbd6, Acer2, Acly, Aco1,
Aco2, Acot8, Acot9, Acp1, Acsl6, Actb, Actg1, Actl6a, Actl6b, Actn2, Actn3, Actn4, Actr1b, Actr2, Actr3, Actr3b, Actr6, Acvr1, Adam15, Adam19, Adam9, Adamtsl5, Adarb1, Adat1, Adck5,
Adcy3, Adcyap1, Add3, Adgrb1, Adgrb3, Adgre5, Adgrl1, Adgrl2, Adgrv1, Adh5, Adi1, Adnp, Adpgk, Adprhl1, Adprs, Adrm1, Adsl, Aff1, Afg3l1, Afg3l2, Aftph, Agbl5, Agfg1, Agfg2, Agk,
Ago3, Agpat1, Agpat2, Agpat5, Agtrap, Ahctf1, Ahcyl1, Ahi1, Ahsa2, Aimp1, Aimp2, Aip, Ajuba, Ak6, Akain1, Akap10, Akap11, Akap8, Akap9, Akip1, Akirin1, Akirin2, Akr1a1, Akr1b10, Akr7a5,
Akt1s1, Alad, Aldh16a1, Aldh3a2, Aldh4a1, Aldh6a1, Aldh7a1, Aldh9a1, Alg1, Alg11, Alg12, Alg3, Alkbh3, Alkbh5, Alkbh7, Alox5, Aloxe3, Alyref, Amd1, Amdhd2, Amer3, Amfr, Ammecr1l, Amn1, Amotl2,
Amph, Amz1, Anapc1, Anapc10, Anapc11, Anapc13, Anapc15, Anapc5, Ank2, Ankhd1, Ankle1, Ankmy2, Ankra2, Ankrd10, Ankrd12, Ankrd13c, Ankrd13d, Ankrd17, Ankrd24, Ankrd37, Ankrd42, Ankrd45, Ankrd46, Ankrd52, Ankrd6,
Ano6, Anp32e, Antkmt, Anxa11, Ap1g1, Ap1m1, Ap1s1, Ap1s2, Ap1s3, Ap2a1, Ap2b1, Ap3b1, Ap3d1, Ap3m1, Ap3s1, Ap3s2, Ap4e1, Ap4m1, Ap4s1, Ap5b1, Ap5m1, Apaf1, Apba1, Apbb3, Apc,
Aph1b, Apip, Aplp2, Apmap, Appl1, Arap1, Arf1, Arf2, Arfgap2, Arfgef2, Arfip2, Arhgap1, Arhgap17, Arhgap22, Arhgap26, Arhgap28, Arhgap29, Arhgap35, Arhgap42, Arid1a, Arid1b, Arid5a, Arih1, Arl1, Arl15,
Arl16, Arl2, Arl4a, Arl4d, Arl5a, Arl5b, Arl6ip6, Arl8a, Arl8b, Armc10, Armc6, Armc9, Arnt, Arpc5l, Arpp19, Arrb2, Arrdc1, Arrdc3, Arsg, Arvcf, Asah1, Asap3, Asb13, Asb15, Asb3,
Asb6, Asb7, Asb8, Ascc3, Asf1b, Ash1l, Ash2l, Asic3, Asl, Asns, Asnsd1, Asphd1, Asphd2, Aspscr1, Aste1, Asxl3, Atad1, Atad2b, Ate1, Atf1, Atf5, Atf6, Atg101, Atg12, Atg13,
Atg16l1, Atg2b, Atg3, Atg4c, Atg5, Atg7, Atic, Atl3, Atm, Atn1, Atosa, Atox1, Atp1a1, Atp1b1, Atp5f1a, Atp5f1b, Atp5f1c, Atp5f1d, Atp5f1e, Atp5if1, Atp5mc1, Atp5mc2, Atp5mc3, Atp5me, Atp5mf,
Atp5mk, Atp5pb, Atp5pf, Atp5po, Atp6ap1, Atp6v0a1, Atp6v0a2, Atp6v0b, Atp6v0d1, Atp6v0e, Atp6v0e2, Atp6v1a, Atp6v1b2, Atp6v1c1, Atp6v1d, Atp6v1e1, Atp6v1f, Atp6v1h, Atp7b, Atp8b2, Atpaf1, Atpaf2, Atpsckmt, Atrip, Atrn,
Atrnl1, Atrx, Atxn2l, Atxn7l1, Atxn7l3b, AU040320, AU041133, Aup1, Aurka, Avpi1, Axin1, Azi2, Azin1, B3galnt2, B3galt4, B3galt5, B3gnt7, B4galnt4, B4galt3, B4galt7, B4gat1, B930094E09Rik, Babam2, Bacc1, Bad,
Bag5, Baiap2l1, Banf1, Bap1, Barhl1, Batf2, Baz2b, Bbc3, Bbs10, Bbs4, Bbx, BC034090, Bcan, Bcas2, Bcas3, Bccip, Bcl2l1, Bcl2l11, Bcl2l13, Bcl3, Bcl7b, Bclaf1, Bcs1l, Bdkrb2, Bdnf,
Best1, Bfar, Bhlhb9, Bicd2, Bicdl1, Birc2, Birc6, Blcap, Bloc1s1, Bloc1s2, Bloc1s5, Bltp1, Bltp3a, Blvra, Blvrb, Blzf1, Bmal1, Bmf, Bmpr2, Bms1, Bnip3, Bola2, Bola3, Bop1, Bora,
Borcs7, Bpnt2, Brat1, Brca1, Brca2, Brcc3, Brd10, Brix1, Brme1, Brpf1, Bsdc1, Bsg, Bsn, Bsx, Btbd1, Btbd10, Btbd19, Btbd3, Btbd9, Btd, Btg1, Btg3, Btrc, Bub1b, Bzw1,
Bzw2, C1d, C2, C2cd3, C2cd5, C730034F03Rik, C8g, Ca10, Ca2, Ca3, Caap1, Cab39, Cab39l, Cabp1, Cacna1h, Cacnb3, Cacng2, Cacng3, Cadps, Cage1, Calb1, Calb2, Calcoco2, Calcr, Calcrl,
Calm1, Calm2, Calm3, Calr, Camk2b, Camk2d, Camk2n2, Camkmt, Caml, Camsap1, Camta1, Cand1, Cant1, Canx, Capns1, Caprin1, Caprin2, Capzb, Card10, Carf, Carm1, Cartpt, Casd1, Caskin2, Casp2,
Casp3, Casp8ap2, Cast, Casz1, Catsper2, Cbarp, Cbl, Cblc, Cbll1, Cbx5, Cbx7, Cby1, Cc2d1a, Ccar1, Ccar2, Ccdc107, Ccdc112, Ccdc12, Ccdc122, Ccdc126, Ccdc137, Ccdc146, Ccdc163, Ccdc171, Ccdc174,
Ccdc18, Ccdc34, Ccdc40, Ccdc43, Ccdc47, Ccdc51, Ccdc57, Ccdc59, Ccdc66, Ccdc71, Ccdc73, Ccdc82, Ccdc88a, Ccdc88c, Ccdc9, Ccdc92, Ccdc92b, Ccdc93, Ccdc97, Ccn2, Ccnb1, Ccnb2, Ccnc, Ccne1, Ccne2,
Ccnf, Ccng1, Ccng2, Ccnjl, Ccnl2, Ccnt1, Ccnyl1, Ccp110, Ccser1, Ccser2, Cct3, Cct4, Cct5, Cd164, Cd244a, Cd320, Cd55, Cd59a, Cdan1, Cdc123, Cdc16, Cdc20, Cdc25a, Cdc27, Cdc37,
Cdc42ep3, Cdc42se1, Cdc42se2, Cdc5l, Cdc73, Cdca3, Cdca4, Cdca7l, Cdh1, Cdip1, Cdipt, Cdiptos, Cdk10, Cdk13, Cdk5r1, Cdk5rap1, Cdk5rap3, Cdk7, Cdk8, Cdk9, Cdkal1, Cdkl3, Cdkn1a, Cdkn2aip, Cdr2,
Cdt1, Cdyl2, Cebpzos, Celf1, Celf3, Celf6, Celsr3, Cemip2, Cenatac, Cenpa, Cenpf, Cenpm, Cenpn, Cenpo, Cenpp, Cenps, Cenpt, Cenpu, Cenpv, Cenpw, Cenpx, Cep104, Cep126, Cep131, Cep152,
Cep162, Cep170, Cep19, Cep192, Cep250, Cep350, Cep55, Cep57, Cep57l1, Cep63, Cep68, Cep70, Cep76, Cep95, Cercam, Cerkl, Cert1, Cfap126, Cfap157, Cfap161, Cfap184, Cfap206, Cfap210, Cfap251, Cfap263,
Cfap299, Cfap300, Cfap36, Cfap54, Cfap61, Cfap69, Cfap97, Cfdp1, Cflar, Cggbp1, Cgn, Cgref1, Chac1, Chac2, Champ1, Chchd3, Chchd4, Chchd5, Chchd6, Chchd7, Chd1, Chd2, Chek1, Chek2, Cherp,
Chfr, Chic1, Chic2, Chid1, Chka, Chkb, Chmp7, Chordc1, Chp1, Chpf, Chpt1, Chrna1, Chrna9, Chrnb2, Chst10, Chtf8, Chtop, Churc1, Ciao2b, Ciao3, Ciapin1, Ciart, Cilk1, Cimap2, Cinp,
Cip2a, Cipc, Cirsr, Cisd1, Cisd3, Cit, Cited2, Ckap5, Cklf, Ckmt1, Cks2, Clasrp, Clcn2, Clcn3, Clcn7, Cldnd1, Clec4g, Clhc1, Clic1, Clip1, Clip3, Clk1, Cln6, Clp1, Clpp,
Clptm1l, Clspn, Cltc, Clu, Cmc2, Cmc4, Cmpk1, Cmtm1, Cmtm6, Cmtr1, CN725425, Cnbd2, Cnep1r1, Cnga3, Cnih4, Cnnm1, Cnot11, Cnot2, Cnot6l, Cnot7, Cnot8, Cnot9, Cnppd1, Cnpy3, Cnrip1,
Cnst, Cntd1, Cntnap1, Cntnap2, Cntnap5a, Cntnap5b, Cntnap5c, Cntrob, Coa3, Coa4, Coa7, Coa8, Coch, Cog2, Cog4, Cog5, Cog7, Cog8, Coil, Col26a1, Commd1, Commd10, Commd1b, Commd2, Commd6,
Commd7, Commd9, Comt, Comtd1, Copa, Copb1, Cope, Copg1, Copg2, Cops2, Cops3, Cops4, Cops5, Cops6, Cops7a, Cops7b, Cops8, Coq2, Coq3, Coq5, Coq9, Coro2a, Cotl1, Cox11, Cox15,
Cox16, Cox17, Cox18, Cox19, Cox20, Cox4i1, Cox5b, Cox5b-ps, Coxfa4, Coxfa4l3, Cpe, Cpeb3, Cplx3, Cpne4, Cpne9, Cpsf1, Cpsf6, Cpsf7, Cpt1c, Cpt2, Cpxm2, Cr1l, Crb2, Crbn, Crcp,
Creb1, Creld1, Creld2, Crem, Crip2, Cript, Crk, Crnkl1, Crtac1, Crtc1, Crtc2, Cryl1, Cryzl1, Cryzl2, Csk, Csnk1a1, Csnk1d, Csnk1g3, Cspp1, Csrp2, Ctbp1, Ctbp2, Ctbs, Ctc1, Ctdnep1,
Ctdsp2, Cth, Ctnna3, Ctnnal1, Ctnnb1, Ctnnd1, Ctps1, Ctsb, Ctsh, Cttn, Ctu2, Ctxn2, Cuedc1, Cul1, Cul2, Cul9, Cutc, Cux1, Cwc22, Cwc25, Cwc27, Cxadr, Cxcl12, Cxxc1, Cxxc5,
Cyb561d2, Cyb5d1, Cyb5d2, Cyb5r1, Cyb5r4, Cyb5rl, Cycs, Cyfip1, Cyp1b1, Cyp39a1, Cyp4f18, Cyp51, Cyria, Cystm1, Cyth1, Cyth2, Czib, D130043K22Rik, D3Ertd751e, D5Ertd579e, D8Ertd738e, D930020B18Rik, Daam1, Dad1, Dag1,
Dand5, Dap3, Dapk1, Dazap1, Dbf4, Dbndd2, Dbr1, Dcaf10, Dcaf11, Dcaf12, Dcaf13, Dcaf17, Dcaf6, Dcaf8, Dcakd, Dcbld2, Dclk2, Dclre1a, Dcp1a, Dcp1b, Dcph1, Dctd, Dctn1, Dcun1d2, Dcun1d3,
Dda1, Ddah1, Ddhd1, Ddhd2, Ddias, Ddit4, Ddr1, Ddrgk1, Ddt, Ddx19a, Ddx20, Ddx21, Ddx23, Ddx24, Ddx25, Ddx27, Ddx31, Ddx39a, Ddx4, Ddx42, Ddx46, Ddx47, Ddx49, Ddx50, Ddx56,
Ddx59, Decr1, Dedd, Def8, Dele1, Dennd10, Dennd2a, Dennd2c, Dennd4c, Dennd6a, Depdc7, Derl2, Derl3, Derpc, Desi1, Det1, Dffb, Dgat1, Dgat2, Dgcr2, Dguok, Dhdds, Dhodh, Dhrs11, Dhrs13,
Dhx16, Dhx30, Dhx32, Dhx33, Dhx40, Dhx8, Diablo, Diaph1, Diaph3, Dido1, Dimt1, Dipk2a, Disp2, Disp3, Dld, Dlg4, Dlgap1, Dlgap4, Dll1, Dlst, Dlx1, Dmac2l, Dmtf1, Dmxl2, Dna2,
Dnaaf19, Dnah10, Dnah7a, Dnai7, Dnaja1, Dnaja2, Dnaja3, Dnajb14, Dnajb2, Dnajb6, Dnajc1, Dnajc13, Dnajc14, Dnajc16, Dnajc17, Dnajc19, Dnajc2, Dnajc24, Dnajc25, Dnajc27, Dnajc6, Dnajc7, Dnajc9, Dnali1, Dnase2a,
Dner, Dnhd1, Dnm2, Dnm3, Dnmt1, Dnmt3a, Dnpep, Dnph1, Dnttip1, Dnttip2, Dohh, Dolk, Dph3, Dph6, Dph7, Dpp7, Dpp8, Dpy19l4, Dpy30, Dr1, Dram1, Drap1, Drc8, Drd2, Drg2,
Drosha, Dsel, Dsg2, Dtd1, Dtl, Dtnb, Dtx2, Dtx4, Dtymk, Dus1l, Dus2, Dus4l, Dusp1, Dusp11, Dusp12, Dusp18, Dusp2, Dusp8, Dut, Dux, Duxf3, Dync1li1, Dync2h1, Dync2li1, Dynlrb1,
Dynlt1, Dynlt2b, Dyrk1a, Dyrk1b, Dyrk3, Dzank1, Dzip1, Dzip3, E2f1, E2f2, E2f5, E2f7, Eaf2, Eapp, Ebf1, Ecd, Ece2, Eci1, Edc4, Edem2, Eed, Eef1akmt1, Eef1akmt2, Eef1akmt4, Eef1b2,
Eef1d, Eef1g, Eef2kmt, Eefsec, Eeig1, Efcab7, Efnb1, Efnb2, Efr3a, Eftud2, Ehmt2, Eif1a, Eif1ad, Eif1ax, Eif2a, Eif2ak1, Eif2ak2, Eif2ak3, Eif2b1, Eif2b2, Eif2b3, Eif2b5, Eif2s2, Eif3b, Eif3c,
Eif3f, Eif3j2, Eif3m, Eif4a1, Eif4a2, Eif4e, Eif4e2, Eif4ebp2, Eif4g1, Eif4g2, Eif4h, Eif5b, Elac1, Elac2, Elavl2, Elf4, Elk4, Ell, Elmod3, Elovl2, Elp2, Elp3, Elp5, Elp6, Emb,
Emc10, Emc7, Emc8, Eml3, Eml6, Emsy, Engase, Enkur, Enoph1, Enpp5, Entpd6, Entpd7, Entr1, Ep300, Ep400, Epb41l3, Epb41l4a, Epb41l5, Epc1, Epc2, Epg5, Epha2, Ephb1, Ephb2, Ephb3,
Epn1, Epo, Eprs1, Eps15l1, Eps8l2, Eral1, Erap1, Ercc1, Ercc2, Ercc5, Ercc6l2, Ercc8, Ergic1, Ergic3, Erh, Eri1, Erlec1, Erlin1, Ermp1, Erp29, Errfi1, Esco1, Espl1, Esr1, Esrra,
Esyt2, Esyt3, Etaa1, Etf1, Etfa, Etfdh, Etfrf1, Etl4, Etnk2, Ets2, Etv4, Etv6, Evi5, Ewsr1, Exd1, Exoc2, Exoc3, Exoc5, Exoc6b, Exoc7, Exoc8, Exosc1, Exosc2, Exosc3, Exosc7,
Ext2, Extl2, Extl3, Ezh2, Faah, Faap20, Fabp3, Fabp5, Fads1, Fads2, Fads6, Faf1, Faf2, Fam114a2, Fam117b, Fam131a, Fam133b, Fam135a, Fam13b, Fam149b, Fam151b, Fam162a, Fam163b, Fam168a, Fam171b,
Fam184a, Fam216a, Fam221a, Fam222a, Fam227a, Fam227b, Fam228b, Fam229b, Fam3c, Fam43a, Fam50a, Fam53a, Fam53c, Fam72a, Fam76b, Fam81a, Fam8a1, Fam98c, Fan1, Fance, Fancf, Fancl, Far1, Farp1, Fars2,
Farsa, Farsb, Fastk, Fastkd1, Fastkd2, Fat1, Fau, Fbl, Fbll1, Fbrsl1, Fbxl13, Fbxl14, Fbxl15, Fbxl17, Fbxl19, Fbxl2, Fbxl20, Fbxl3, Fbxl4, Fbxl5, Fbxl9, Fbxo21, Fbxo3, Fbxo31, Fbxo33,
Fbxo36, Fbxo39, Fbxo48, Fbxo7, Fbxo9, Fbxw11, Fbxw4, Fbxw5, Fbxw7, Fbxw8, Fbxw9, Fcgr3, Fcho2, Fchsd2, Fdx2, Fem1b, Fer1l5, Fermt1, Fez2, Fgd4, Fgd5, Fgf15, Fgfr1op2, Fhad1, Fhip2b,
Fhl4, Fignl1, Fimp1, Fis1, Fkbp15, Fkbp1a, Fkbp3, Fkbp4, Fkbp5, Fkbp8, Flcn, Flot1, Flrt3, Fmc1, Fmn1, Fnbp1, Fndc3a, Fndc3b, Fnip2, Fntb, Focad, Fosl2, Foxi3, Foxj3, Foxn2,
Foxn4, Foxp4, Foxred2, Fpgs, Fpgt, Fra10ac1, Frat1, Frat2, Frg2f1, Frmd3, Frmd4a, Frmd5, Frs2, Frs3, Fsd1l, Fstl5, Ftl1, Fto, Ftsj3, Fyn, Fzd1, Fzd3, Fzd9, G2e3, G3bp2,
Gaa, Gabbr1, Gabpa, Gabpb1, Gad2, Gadd45a, Gadd45g, Galk2, Galnt10, Galnt11, Galnt13, Galnt17, Galnt2, Galnt4, Galr3, Galt, Gan, Gapdh, Gapvd1, Gar1, Garem1, Gart, Gas2, Gas7, Gatad2b,
Gatd1, Gbe1, Gbp4, Gcat, Gclm, Gcn1, Gcnt1, Gdap1, Gde1, Gdi1, Gdi2, Gdpd1, Gemin5, Gen1, Get1, Gfer, Gfi1b, Gfm2, Gfpt2, Gga2, Ggnbp1, Ggt6, Ghitm, Ghsr, Gid8,
Gigyf2, Gin1, Gins1, Gins3, Gins4, Gipc1, Gipc2, Git2, Gk5, Glb1, Glb1l, Glce, Gle1, Glg1, Gli1, Glo1, Glod4, Glra1, Glra2, Glrx3, Gls, Gls2, Glt8d1, Glud1, Glul,
Glyr1, Gm10382, Gm10715, Gm10717, Gm10718, Gm10719, Gm10720, Gm10722, Gm10778, Gm10941, Gm11149, Gm11168, Gm14401, Gm17535, Gm20390, Gm20422, Gm20431, Gm20503, Gm20518, Gm20695, Gm20715, Gm21738, Gm21974, Gm21985, Gm26620,
Gm26938, Gm26965, Gm27021, Gm27029, Gm28043, Gm28051, Gm28778, Gm2a, Gm3248, Gm3336, Gm4131, Gm42957, Gm43552, Gm43720, Gm49342, Gm5447, Gm5475, Gm5617, Gm6871, Gm8108, Gm9776, Gm9903, Gm9918, Gm9949, Gm9958,
Gm9978, Gmeb2, Gmfb, Gmnn, Gmppb, Gmpr2, Gna11, Gna12, Gnai3, Gnal, Gnaq, Gnaz, Gnb1, Gnb1l, Gnb2, Gnb4, Gne, Gnl1, Gnl3, Gnpnat1, Golga4, Golga5, Golga7, Golt1b, Gon7,
Gopc, Gorasp1, Gosr1, Got2, Gpalpp1, Gpam, Gpat2, Gpatch1, Gpatch2l, Gpbp1, Gpbp1l1, Gpc1, Gpc2, Gpd1l, Gphn, Gpi1, Gpn3, Gpr107, Gpr137, Gpr153, Gpr155, Gpr158, Gpr160, Gpr180, Gpr19,
Gpr21, Gpr27, Gpr3, Gpr6, Gpr68, Gprin1, Gps1, Gps2, Gpx1, Gpx4, Gramd1b, Grb10, Grhl2, Gria2, Grin1, Grk2, Grk4, Grm1, Grm2, Grpel2, Grsf1, Grwd1, Gsk3b, Gskip, Gspt1,
Gspt2, Gss, Gstm1, Gstz1, Gsx1, Gtf2a1, Gtf2a2, Gtf2b, Gtf2e2, Gtf2f2, Gtf2h2, Gtf2h3, Gtf3c3, Gtf3c4, Gtf3c5, Gtf3c6, Gtpbp2, Gtpbp6, Gtpbp8, Gucd1, Gucy1a2, Guf1, Gxylt1, Gzf1, H1f10,
H1f2, H1f3, H1f4, H2-K1, H2-Q6, H2-T23, H2ac11, H2ac13, H2ac15, H2ac18, H2ac22, H2ac23, H2ac4, H2ac6, H2ac7, H2ac8, H2az2, H2bc18, H2bc22, H2bc3, H2bc4, H2bc7, H2bc9, H3-3a, H3c2,
H4c1, Hacd2, Hace1, Hacl1, Hadh, Harbi1, Haspin, Haus2, Haus3, Haus7, Hax1, Hddc2, Hdgfl2, Hdhd2, Hdlbp, Heatr3, Heatr5a, Hebp1, Hells, Helq, Helz, Hemk1, Hemk2, Henmt1, Herc1,
Herc2, Herc4, Hes1, Hes2, Hexb, Hexd, Hgs, Hhatl, Hibadh, Hic2, Higd2a, Hinfp, Hint1, Hint3, Hip1r, Hira, Hist1h2ap, Hk2, Hkdc1, Hlcs, Hltf, Hmg20a, Hmg20b, Hmgb1, Hmgcr,
Hmgcs1, Hmgn2, Hmgxb3, Hmox1, Hmox2, Hnrnpa0, Hnrnpa1, Hnrnpa2b1, Hnrnpd, Hnrnpdl, Hnrnpk, Hnrnpl, Hnrnpr, Homer1, Homer3, Hook3, Hormad1, Hormad2, Hpca, Hpf1, Hpgd, Hps3, Hps4, Hrh3, Hs1bp3,
Hs2st1, Hs3st2, Hsbp1, Hscb, Hsd17b12, Hsd17b4, Hsd17b7, Hsd17b8, Hsf1, Hsp90aa1, Hsp90ab1, Hsp90b1, Hspa4, Hspa5, Hspb6, Hspd1, Hspe1, Hspg2, Hsph1, Htr1a, Htr5a, Htra2, Hus1, Hyal2, Hyls1,
Hyou1, Hypk, Ibtk, Ice1, Id1, Id3, Idh1, Idh3a, Idh3g, Idua, Ier3ip1, Ier5l, Ifi30, Ift172, Ift25, Ift27, Ift38, Ift46, Ift56, Ift57, Ift70a1, Ift74, Ift81, Ift88, Igf1,
Igf2bp2, Igfbp4, Igsf10, Igsf11, Igsf9, Ikbip, Ikzf4, Ikzf5, Il17rd, Il4i1, Ilf2, Ilk, Ilrun, Imp4, Impa2, Impdh2, Inca1, Ing1, Ing2, Inhca, Inip, Ino80, Inpp5e, Inpp5f, Insig1,
Insig2, Insr, Ints13, Ints2, Ints6, Ip6k1, Ip6k2, Ipmk, Ipo4, Ipo5, Ipo7, Ipo8, Iqcb1, Iqcc, Iqcg, Iqck, Iqgap1, Iqsec1, Irak2, Irak3, Irf1, Irs2, Isca1, Isca2, Iscu,
Isoc2a, Isy1, Itch, Itgb3bp, Itgb5, Itln1, Itpr3, Itprip, Itpripl1, Itsn1, Ivns1abp, Izumo2, Jade1, Jakmip1, Jam3, Jkamp, Jmjd1c, Jmjd6, Josd2, Jpt1, Jtb, Jun, Kank2, Kansl1, Kansl2,
Kansl3, Kantr, Kat6a, Kat6b, Kat7, Kat8, Katna1, Katnal1, Katnip, Kazald1, Kazn, Kbtbd2, Kbtbd4, Kbtbd8, Kcnab2, Kcnb1, Kcnc1, Kcnh6, Kcnj15, Kcnj2, Kcnj3, Kcnk12, Kcnk3, Kcnn2, Kcns2,
Kcnt1, Kcnt2, Kctd18, Kctd19, Kctd7, Kdelr2, Kdg4, Kdm1a, Kdm1b, Kdm4b, Kdm4d, Kdm5a, Kdm5b, Khdc4, Khsrp, Kif11, Kif1a, Kif1c, Kif20b, Kif22, Kif2a, Kif2c, Kif5c, Kif7, Kifc1,
Kifc3, Kifc5b, Kin, Kirrel1, Kitl, Kiz, Klc1, Klc2, Klf10, Klf13, Klf2, Klf3, Klf5, Klf7, Klhdc1, Klhdc3, Klhdc4, Klhdc8b, Klhl10, Klhl12, Klhl20, Klhl25, Klhl35, Kmt5b, Kmt5c,
Knl1, Knop1, Kpna1, Kpna4, Kpnb1, Kptn, Krt10, Krt17, Krt86, Krtcap2, Krtcap3, Ksr2, Ktn1, Kxd1, Kyat1, L1td1, L2hgdh, L3hypdh, L3mbtl1, L3mbtl3, L3mbtl4, Lacc1, Lactb2, Lage3, Lama1,
Lama4, Lamc3, Lamp1, Lamp2, Lamp5, Lamtor2, Lancl1, Laptm4b, Large2, Larp1b, Lats1, Lbr, Lcmt2, Ldaf1, Ldah, Ldha, Ldhb, Ldlrad3, Lefty2, Lemd2, Leng8, Lepr, Leprot, Letm2, Letmd1,
Lgr5, Lgr6, Lhfpl5, Lhpp, Lhx2, Lhx3, Lias, Lig4, Lims1, Lin52, Lin7c, Lingo1, Lingo3, Lins1, Lipt2, Llph, Lman1, Lman2l, Lmbr1, Lmbr1l, Lmbrd1, Lmf1, Lmf2, Lmtk2, Lmtk3,
Lnpep, Lnpk, Lonp1, Lpcat4, Lrba, Lrch3, Lrfn2, Lrig2, Lrp10, Lrp11, Lrp3, Lrpap1, Lrpprc, Lrrc1, Lrrc14, Lrrc24, Lrrc27, Lrrc28, Lrrc36, Lrrc40, Lrrc41, Lrrc42, Lrrc45, Lrrc57, Lrrc59,
Lrrc71, Lrrc75a, Lrrcc1, Lrriq1, Lrriq3, Lrsam1, Lsm10, Lsm11, Lsm12, Lsm14a, Lsm2, Lsm4, Lss, Lta4h, Ltbp2, Ltbp4, Luc7l, Luc7l2, Lypla1, Lyplal1, Lyrm1, Lyrm4, Lysmd1, Lyzl6, Lzic,
Lztfl1, M6pr, Maco1, Mad2l1, Madd, Maea, Maf1, Mafg, Mafk, Magi2, Magoh, Maip1, Mamdc4, Man1a, Man1b1, Manf, Map1lc3a, Map2, Map2k2, Map2k4, Map2k7, Map3k1, Map3k10, Map3k12, Map3k2,
Map3k3, Map3k4, Map3k6, Map4, Mapda, Mapk1, Mapk11, Mapk1ip1l, Mapk6, Mapk8, Mapk8ip1, Mapk8ip2, Mapk8ip3, Mapk9, Mapkap1, Mapkbp1, Mapre3, Mapt, Marchf2, Marchf4, Marchf5, Marchf7, Marchf8, Mars1, Mars2,
Maskbp3, Mast1, Mast3, Mastl, Mat2a, Mat2b, Matcap1, Max, Mbd3, Mbd5, Mblac2, Mboat2, Mboat7, Mbtps2, Mcat, Mcc, Mcee, Mcf2l, Mcfd2, Mcm3ap, Mcm4, Mcm7, Mcoln1, Mcph1, Mcrs1,
Mctp2, Mdga1, Mdh1b, Mdn1, Me2, Mea1, Meaf6, Mecr, Med1, Med17, Med18, Med19, Med21, Med24, Med25, Med26, Med28, Med4, Med8, Mef2a, Megf10, Meiosin, Meis2, Meis3, Mepce,
Metap1, Metap1d, Metap2, Metrnl, Mettl15, Mettl16, Mettl17, Mettl18, Mettl23, Mettl25, Mettl28, Mettl8, Mettl9, Mfap1a, Mfap1b, Mfap3, Mff, Mfn1, Mfn2, Mfng, Mfsd1, Mfsd11, Mgat3, Mgat5, Mgll,
Mgme1, Mib1, Mib2, Micos10, Micu2, Mief1, Mien1, Mier2, Mif, Mindy3, Mipep, Mis12, Mitd1, Mix23, Mkks, Mkrn1, Mks1, Mlec, Mlf1, Mlkl, Mmachc, Mmadhc, Mme, Mmgt1, Mmgt2,
Mms22l, Mnat1, Mnd1, Mnx1, Mob1a, Mob2, Mob4, Mocs1, Mon1b, Morc1, Morc2a, Morc3, Morf4l1, Morf4l2, Morn1, Morn4, Mospd3, Mov10, Mpc1, Mpc2, Mphosph10, Mphosph6, Mplkip, Mpnd, Mpp1,
Mpv17, Mpv17l, Mpzl1, Mrfap1, Mrgbp, Mrm1, Mrm2, Mrm3, Mrnip, Mro, Mroh8, Mrpl1, Mrpl15, Mrpl16, Mrpl17, Mrpl2, Mrpl20, Mrpl28, Mrpl3, Mrpl30, Mrpl32, Mrpl34, Mrpl39, Mrpl40, Mrpl41,
Mrpl42, Mrpl44, Mrpl48, Mrpl49, Mrpl51, Mrpl52, Mrpl57, Mrpl58, Mrps12, Mrps17, Mrps18a, Mrps18b, Mrps18c, Mrps2, Mrps24, Mrps25, Mrps35, Mrps5, Mrps9, Mrs2, Mrtfb, Msh2, Msh3, Msh4, Msh6
